GO0000460 maturation of 5 8s rrna
Homo sapiens, miEAA, miRWalk GO mature

microRNAs (10):
hsa-miR-155-5p, hsa-miR-192-5p, hsa-miR-193b-3p, hsa-miR-215-5p, hsa-miR-222-3p, hsa-miR-26b-5p, hsa-miR-30a-5p, hsa-miR-31-5p, hsa-miR-484, hsa-miR-744-5p
